Giant Cell Tumors
Homo sapiens, miEAA, MNDR precursor

microRNAs (12):
hsa-mir-1184-1 hsa-mir-124-2 hsa-mir-124-3 hsa-mir-151a hsa-mir-1972-1 hsa-mir-203a hsa-mir-371a hsa-mir-451a hsa-mir-486-1 hsa-mir-509-1 hsa-mir-663a hsa-mir-664a
